mmu-miR-6411
Mus musculus, DIANA-TarBase v9

Targets supported by HITS-CLIP (3):
Irf4 Spred1 E2f2
